# Stratified Cuboidal Epithelial cell - Liver

Organism: Homo sapiens
Source: Enrichr library HuBMAP ASCTplusB augmented 2022
Set type: marker genes of a cell type
Resource: https://hubmapconsortium.github.io/ccf-asct-reporter/

Genes (102):
AC027612.6 ADAP1 AGRN ANO9 ANXA3 AP1M2 ARHGEF16 ASPHD1 ATP13A2 B4GALNT3 BAIAP2L2 C1orf116 C6orf132 CDC42BPG CDC42EP2 CDR2L CKB CLDN4 CLDN7 CNKSR1 CRACR2B DAGLA DDR1 DMKN ENTPD2
EPCAM EPHA2 EPS8L1 FBLIM1 FERMT1 FRAS1 HID1 HK2 HMGA1 IGF2BP2 IMPDH1 INAVA ISYNA1 ITGA2 ITGB4 ITPR3 JAG1 KAZALD1 KLC2 KRT19 KRT7 LAMA5 LGALS3 LIF LMNB2
LPCAT4 LRRC1 MDK MELTF MNMIP1 NAT14 NBL1 NMB NRSN2 P3H4 PAQR4 PDLIM7 PFKFB4 PKM PKP3 PLCD3 PLEKHB1 PLXNA1 PRAG1 PYCR1 PYGB RABL6 RAP1GAP2 RHBDF1 RIN1
SEMA3B SEZ6L2 SFXN3 SLC16A3 SLC1A5 SLC2A1 SLC4A11 SLC52A2 SLC6A8 SLC75A1 SLC9A1 SMOX SOX9 SPHK1 SPINT1 SRC TEAD4 TESC TLCD3A TMC6 TMEM132A TMEM51 TOR4A TRIP10 TRNP1
WNK2 XXYLT1
